# pancreatic adenocarcinoma

Organism: Saccharomyces cerevisiae S288C
Source: Alliance of Genome Resources disease annotations
Evidence codes: IEA electronic annotation

A pancreatic carcinoma that derives from epithelial cells of glandular origin.

Associated genes (8):
- GTT2 (glutathione transferase GTT2): implicated via orthology, IEA based on GSTT1 (Hsa)
- HOG1 (mitogen-activated protein kinase HOG1): implicated via orthology, IEA based on MAPK9 (Hsa); IEA based on MAPK10 (Hsa) | marker via orthology, IEA based on MAPK8 (Hsa)
- STE7 (mitogen-activated protein kinase kinase STE7): marker via orthology, IEA based on MAP2K1 (Hsa) | implicated via orthology, IEA based on MAP2K1 (Hsa)
- FUS3 (mitogen-activated serine/threonine-protein kinase FUS3): marker via orthology, IEA based on MAPK1 (Hsa)
- SCH9 (serine/threonine protein kinase SCH9): marker via orthology, IEA based on AKT3 (Hsa)
- KSS1 (mitogen-activated serine/threonine-protein kinase KSS1): marker via orthology, IEA based on MAPK1 (Hsa)
- PBS2 (mitogen-activated protein kinase kinase PBS2): implicated via orthology, IEA based on MAP2K1 (Hsa) | marker via orthology, IEA based on MAP2K1 (Hsa)
- CAK1 (cyclin-dependent protein kinase-activating kinase CAK1): implicated via orthology, IEA based on CDK4 (Hsa), CDK6 (Hsa)

Further genes annotated to more specific terms (17):
- RAS2 (Ras family GTPase RAS2)
- SSA1 (Hsp70 family ATPase SSA1)
- SSA3 (Hsp70 family ATPase SSA3)
- SSA2 (Hsp70 family chaperone SSA2)
- AAT2 (aspartate transaminase AAT2)
- AAD3 (putative aryl-alcohol dehydrogenase)
- PTP3 (tyrosine protein phosphatase PTP3)
- HYP2 (translation elongation factor eIF-5A)
- PRY2 (sterol-binding protein)
- AAD4 (putative aryl-alcohol dehydrogenase)
- SPO14 (phospholipase D)
- AAD10 (putative aryl-alcohol dehydrogenase)
- RAS1 (Ras family GTPase RAS1)
- PRY1 (sterol-binding protein)
- PTP1 (tyrosine protein phosphatase PTP1)
- SSA4 (Hsp70 family chaperone SSA4)
- AAD14 (putative aryl-alcohol dehydrogenase)

Identifier: DOID:4074
Synonyms: adenocarcinoma of the pancreas; pancreas adenocarcinoma
Parent terms: is a adenocarcinoma; is a pancreatic carcinoma
Child terms with annotated genes: pancreatic ductal adenocarcinoma (18)
